Organism: Xenopus tropicalis
Source: Gene Ontology annotations
Aspect: biological process
Evidence codes: IBA biological aspect of ancestor; IEA electronic annotation; ISS sequence or structural similarity

Genes annotated directly (4):
- eif2ak4 (eukaryotic translation initiation factor 2 alpha kinase 4): acts upstream of or within, IEA | involved in, IBA
- nprl3 (NPR3-like, GATOR1 complex subunit): acts upstream of or within, IEA | involved in, IBA
- rragc (Ras related GTP binding C): acts upstream of or within, IEA
- rragd (Ras related GTP binding D): acts upstream of or within, IEA

Genes annotated directly: acts upstream of or within, ISS (4):
- impact (impact RWD domain protein)
- samtor (S-adenosylmethionine sensor upstream of mTORC1)
- flcn (folliculin)
- eif2s1 (eukaryotic translation initiation factor 2 subunit alpha)

Genes annotated directly: involved in, IBA (8):
rnf152, seh1l, gcn1, wdr24, kics2, mios, nprl2, wdr59

Further genes annotated to more specific terms (3):
sesn3, sesn1, sesn2

GO term: cellular response to amino acid starvation
Any process that results in a change in state or activity of a cell (in terms of movement, secretion, enzyme production, gene expression, etc.) as a result of deprivation of amino acids.
Identifier: GO:0034198
Parent terms: is a cellular response to starvation; is a response to amino acid starvation
Child terms with annotated genes: cellular response to leucine starvation (3)
